metal resistance: decreased (cadmium)
Candida albicans SC5314, Candida Genome Database phenotype annotations

Parent terms: is a metal resistance: decreased

Genes whose perturbation gives this phenotype (6):
- SSK2 (mitogen-activated protein kinase kinase kinase): null, homozygous diploid, classical genetics PMID:17804815
- CAP1 (DNA-binding transcription factor): null, homozygous diploid, classical genetics PMID:12684384
- HOG1 (mitogen-activated protein kinase): null, homozygous diploid, classical genetics PMID:17804815; null, homozygous diploid, classical genetics PMID:15229284
- PDE1 (3',5'-cyclic-nucleotide phosphodiesterase PDE1): null, homozygous diploid, classical genetics PMID:17614954
- PDE2 (3',5'-cyclic-nucleotide phosphodiesterase): null, homozygous diploid, classical genetics PMID:17614954
- CRP1 (Crp1p): null, homozygous diploid, classical genetics PMID:10940034
